antineoplastic agents
Homo sapiens, DGIdb

Targets (16):
- GSTM5 (glutathione S-transferase mu 5): PharmGKB
- RBFOX1 (RNA binding fox-1 homolog 1): PharmGKB
- DPYD (dihydropyrimidine dehydrogenase): PharmGKB
- UGT1A (UDP glucuronosyltransferase family 1 member A complex locus): PharmGKB
- ABCC4 (ATP binding cassette subfamily C member 4 (PEL blood group)): PharmGKB
- ITPA (inosine triphosphatase): PharmGKB
- TYMS (thymidylate synthetase): PharmGKB
- WWOX (WW domain containing oxidoreductase): PharmGKB
- ZNF100 (zinc finger protein 100): PharmGKB
- DCTD (dCMP deaminase): PharmGKB
- CLCN6 (Cl-/H+ antiporter 6): PharmGKB
- CTPS1 (CTP synthase 1): PharmGKB
- TP53 (tumor protein p53): PharmGKB
- ADORA2A (adenosine A2a receptor): PharmGKB
- FPGS (folylpolyglutamate synthase): PharmGKB
- SERPINA3 (serpin family A member 3): PharmGKB
